ZNF385A (zinc finger protein 385A)
Homo sapiens, ChEA3 tissue library, adipose

Content: genes co-expressed with the factor in samples of this tissue

Co-expressed genes (300):
CYB5R3, SYNGR2, RBP4, TESK1, ACBD4, YBX2, MMP24OS, DGAT1, ECH1, ZBTB7B, GATA3, AGPAT2, TMEM143, EPHX1, PNPLA2, CST3, CHCHD10, GPX1, USF2, ARHGEF40, TLE2, RNPEPL1, MARCHF2, ATP6V0E2, POLR2E,
GSTK1, HOXC12, MGLL, ALDOC, MYEOV, OCEL1, ADRA2A, SLC2A4RG, CCDC92, RDH5, NAPA, RARRES2, MAPRE3, PALM, KLF14, SLC29A4, PYROXD2, GPX4, REPIN1, BOK, GLI4, RNF208, VEGFB, ZNF358, STK40,
DECR2, NATD1, CALB2, OLFM2, LIPE, UNC119, PPP1R1A, TLE5, PNMA8B, SLC7A10, MMP28, ITPK1, SDR39U1, ARL8A, RAB11B, CYSTM1, MMP15, COQ8A, GNPTG, PRKACA, OGDH, POLR2L, RNASEK, AK2, CKB,
PIGZ, PLA2G6, QDPR, ARAF, GRINA, CDK2AP2, PYGM, TYSND1, CPNE2, DDAH2, RNF167, CAPNS1, ZNF541, KLHDC7A, NXNL1, CRELD1, NDUFB7, NME4, C1QTNF4, AGPAT3, BTBD6, TMEM175, ADCY5, SOD3, SLC2A8,
MT-CO2, SCAMP2, ECHS1, LAMB3, GET4, HSPB2-C11orf52, SLC29A1, PRDX2, SLC25A10, HIGD2A, ARL2, FADS3, RBPMS2, TNFSF12, COX6A1, SLC35A4, LRP3, INPP5K, CEBPA, DNAJC30, RMDN3, NHERF2, TKT, TBC1D17, TJP2,
TEAD2, MYOC, FAH, AKT2, MLXIPL, PRR5, FAM178B, NMB, AC005077.14, TRIR, AVP, ZFTRAF1, PRR14, HSPB8, FLOT1, WFS1, ASCC2, ECHDC3, DAB2IP, SYCE1L, PC, SLC25A23, SYVN1, PARP3, EPB41L1,
MCOLN1, CCDC106, CLEC3B, CITED4, SLC25A35, SCRN2, TFE3, LYL1, MAF1, ATP5F1D, RILP, TNFRSF18, EHD2, SAMD10, RAB5C, TMEM11, TAF10, POLR2J, RHOXF1, SPSB3, SLC6A8, PCBD1, SELENOW, MRPL38, CIMIP2B,
DHRS3, INF2, LRP5, ADIRF, AIFM2, STPG3, DGKZ, TOLLIP, REEP6, DYNLRB1, SGK2, PEBP1, HCG4P11, GDPD5, TRIM8, RGS11, TECR, MAPK3, SSC4D, SH2D3C, POMC, LAIR1, SLC25A28, NDN, TMEM205,
BCAM, GPRC5C, UCKL1, RXRA, MRPL34, CSTB, NDUFA3, TMEM259, MTATP6P1, TXN2, CRAT, HIBADH, C16orf86, MOB2, EGLN2, SSU72, NPEPL1, G0S2, ACAA1, APBB1IP, GAS2L1, ATP5PF, MAP1LC3A, GYPC, FAM156B,
SIGIRR, DPP7, PDK2, DMTN, HINT2, SNN, NIT1, EVPLL, WBP2, GRAMD4, PRRT4, CYGB, FCGRT, RTL8A, NDUFA7, COX5A, ALAD, TINAGL1, SPNS2, ADM5, TMEM120A, FBXO6, EFNB1, PPP1R16A, GJA4,
ACO2, CIMAP1D, NDUFB10, CDK11B, BAG6, TMUB2, ADORA1, CNTFR, MADCAM1, CDKN1C, CCDC107, TNK2, MAP3K11, ZNF467, TSPO, TRARG1, ZMIZ2, UBAC1, RHBDD2, PEPD, ABCA2, NDUFS8, RAB1B, CDC37, CCDC124,
EXOC3L1, CTIF, WIPI2, CNPPD1, LIME1, MSRA, GIMAP1-GIMAP5, SSBP3, KIFC2, AVPI1, ADGRL1, VWA1, NDUFA8, ABCD1, PNMA6A, ICAM2, RAB4B, ABHD14B, SIRT2, INTS15, PRSS36, GPT, GPR146, IGFLR1, TNFRSF4
